PE(22:1(13Z)/22:5(7Z,10Z,13Z,16Z,19Z))
Homo sapiens, Harmonizome dataset HMDB Metabolites of Enzymes

Link: http://www.hmdb.ca/metabolites/HMDB09539
Set type: metabolite
Association: protein-metabolite associations by manual literature curation
Measurement: association by literature curation

Genes (42):
- ATP8B3 (ATPase phospholipid transporting 8B3)
- ATP8B2 (ATPase phospholipid transporting 8B2)
- ATP11A (ATPase phospholipid transporting 11A)
- PLA2G10 (phospholipase A2 group X)
- ATP8B1 (ATPase phospholipid transporting 8B1)
- PLA2G2E (phospholipase A2 group IIE)
- ATP11B (ATPase phospholipid transporting 11B (putative))
- NAPEPLD (N-acyl phosphatidylethanolamine phospholipase D)
- PLA2G5 (phospholipase A2 group V)
- ATP10D (ATPase phospholipid transporting 10D (putative))
- PEMT (phosphatidylethanolamine N-methyltransferase)
- PLA2G4B (phospholipase A2 group IVB)
- PEBP4 (phosphatidylethanolamine binding protein 4)
- PLA2G3 (phospholipase A2 group III)
- PLSCR3 (phospholipid scramblase 3)
- PLSCR2 (phospholipid scramblase 2)
- PLSCR5 (phospholipid scramblase family member 5)
- PLA2G1B (phospholipase A2 group IB)
- PLA2G2F (phospholipase A2 group IIF)
- ATP10A (ATPase phospholipid transporting 10A (putative))
- PLA2G4A (phospholipase A2 group IVA)
- PLD1 (phospholipase D1)
- PLD4 (phospholipase D family member 4)
- PISD (phosphatidylserine decarboxylase)
- PLSCR1 (phospholipid scramblase 1)
- PLTP (phospholipid transfer protein)
- PLA2G12B (phospholipase A2 group XIIB)
- PLD3 (phospholipase D family member 3)
- ABHD4 (abhydrolase domain containing 4, N-acyl phospholipase B)
- PEBP1 (phosphatidylethanolamine binding protein 1)
- CEPT1 (choline/ethanolamine phosphotransferase 1)
- PLA2G2D (phospholipase A2 group IID)
- ATP8A2 (ATPase phospholipid transporting 8A2)
- PLSCR4 (phospholipid scramblase 4)
- ATP9A (ATPase phospholipid transporting 9A)
- ATP8A1 (ATPase phospholipid transporting 8A1)
- ATP8B4 (ATPase phospholipid transporting 8B4 (putative))
- SELENOI (selenoprotein I)
- PLA2G6 (phospholipase A2 group VI)
- PLD2 (phospholipase D2)
- ATP10B (ATPase phospholipid transporting 10B (putative))
- ATP11C (ATPase phospholipid transporting 11C (ATP11C blood group))
